failed
Homo sapiens, Harmonizome dataset GeneRIF Biological Term Annotations

Set type: biological term
Association: gene-biological term associations from literature-supported statements describing functions of genes
Measurement: association by literature curation

Genes (317):
ABCB1, ABCC2, ABL1, ACE, ACOT13, ADAMTS13, ADH1C, ADIPOQ, ADRM1, AGER, AGO2, AGT, ALK, ALOX12, ALOX15, ALOX5, ALOX5AP, ANGPT1, ANGPT2, ANK3, ANXA11, APEX1, APOBEC3G, APOE, APP,
AQP4, AR, ARHGAP6, ASPN, ASPRV1, ATM, ATP1A1, ATP1A2, ATP2B2, ATP2C1, AURKA, AVP, BAX, BCR, BMPR2, CALHM1, CALHM2, CALHM3, CAMP, CAPN10, CARD11, CARTPT, CASP3, CAT, CCL2,
CCNA1, CCNB1, CCNB2, CCR2, CCR5, CD180, CD274, CD79B, CD86, CDC25A, CDH1, CDKN1B, CEACAM1, CEACAM6, CHRNA3, CHRNA7, CLEC4M, CLOCK, COL1A1, COMT, CTH, CTLA4, CTNNB1, CTSC, CX3CR1,
CXCL10, CXCL12, CXCL8, CXCL9, CXCR2, CYBA, CYP24A1, CYP2C9, CYP3A5, DACH1, DAOA, DAOA-AS1, DBH, DDR1, DFFA, DIAPH3, DRD4, DSG1, EDN1, EDNRA, EDNRB, EGF, EGFR, ELN, ERBB2,
ERBB4, ETS2, F2R, F8, FABP3, FADD, FBN1, FGF16, FGF23, FGFR4, FLOT1, FLT1, FLT4, FLVCR1, FN1, FOXP3, FRK, FSHR, GABRA2, GABRB3, GH1, GHRL, GJB1, GJB2, GNAS,
GNB3, GRIA1, HABP2, HEPACAM, HFE, HGF, HIF1A, HLA-B, HMOX1, HMOX2, HR, HRAS, IDDM8, IFNG, IFNGR1, IFNL1, IFNL3, IGF1, IGF1R, IGFBP4, IGHD3-3, IL10, IL12B, IL18, IL1A,
IL1B, IL1RN, IL4, IL6, INS, IRF3, ITPKC, JAK2, JAK3, KCNB1, KCNJ15, KCNJ8, KCNK5, KCTD15, KDR, KLF12, KRAS, KRT14, KRT5, LAMP1, LAMP2, LARS1, LHCGR, LTA4H, LTC4S,
MBL2, MIR122, MIR137, MIR146A, MMP14, MMP2, MMP7, MMP9, MPO, MRC1, MRPL19, MTHFR, MTR, MUC1, MUC16, MYD88, NDE1, NFKB1, NHEJ1, NHERF1, NHLRC1, NOD2, NOS1AP, NOS2, NOS3,
NPHS2, NPPB, NR4A2, NRAS, NTRK2, NUAK2, NUP62, OXTR, PANX1, PAPPA, PCK1, PCM1, PCSK1, PDPN, PDZD8, PGF, PICK1, PIK3CA, PIK3CB, PIK3R2, PJVK, PKLR, PLCZ1, PLK1, PLXNA2,
PMP22, POU2F1, PRC1, PREX1, PRKCD, PRM1, PRM2, PROCR, PROS1, PRRC2A, PRSS1, PSEN1, PSIP1, PTEN, PTGDS, PTGS2, PTN, PTX3, RAB11A, RB1, RECQL4, RELA, RETN, RIPK2, RIT2,
RRBP1, RTN3, RWDD3, SAT1, SCG3, SCG5, SEC16B, SERPINB5, SERPINE1, SERPINE2, SESN2, SH2B1, SLC19A1, SLC23A1, SLC23A2, SLC25A19, SLC2A1, SLC3A2, SLC6A3, SLC6A4, SMAD3, SMAD4, SNCA, SOD2, SORL1,
SRD5A2, ST7, STAT3, STAT6, STING1, STK11, STXBP1, STXBP3, TBX1, TBX21, TCF4, TECTA, TGFB1, TGM2, TICAM1, TIMP1, TIMP2, TIMP3, TLR2, TLR4, TNF, TNFRSF11B, TNFRSF1B, TNFSF13B, TP53,
TP63, TPH2, TRAPPC2, TRAPPC8, TRAPPC9, TYMP, UBB, UBE2D1, UBE3A, UCN, VDR, VEGFA, VPS35, WIF1, XRCC4, YAP1, ZBTB3
